# SNAPC4 (small nuclear RNA activating complex polypeptide 4)

Organism: Homo sapiens
Source: ChEA3, Enrichr query co-occurrence library
Content: the 300 genes that most often appear with the factor in gene lists submitted for enrichment analysis

Co-occurring genes (297):
NOTCH1, HOOK2, NCOA3, BHLHE40, POLR1B, SEC16A, EPRS1, POLR1G, LRIG1, PXDN, SRRT, AURKB, EGR1, SRCAP, FASN, ZMIZ1, NOL6, TRRAP, ENTR1, MYBBP1A, PPRC1, E4F1, PMPCA, INTS1, COLEC11,
NOP56, FOS, PPAN, DNMT1, AGRN, NCOR2, SRRM2, PKN1, CEBPB, PDLIM7, MYC, FANCA, KMT2B, ATAD3A, GPSM1, MRTFA, RRP12, DNLZ, NAT10, ARHGEF2, USP36, ZSWIM8, CHD6, TRAF3, ZNF512B,
GIGYF1, PLEC, FEN1, ACOD1, PRXL2A, POLR2A, ILF3, TFRC, HCFC1, PIEZO1, EDC4, QSOX2, PCNT, NOP2, TAF1C, LIME1, DDR2, B3GNT2, TNC, ATXN2L, LMNA, DDOST, BCLAF1, SAFB2, CCDC86,
GDF15, PRNP, HDAC7, MRPS12, TRMT61A, GCN1, NDOR1, HOOK1, SLC7A5, FLNB, KHSRP, FNBP4, JUN, GTF3C2, PITRM1, AKAP8, ITM2C, HHAT, TTYH3, DYNC1H1, MAPK8IP3, LENG8, WSB1, SERPINB8, CPSF1,
BRAT1, CTDSP2, GRWD1, PHGDH, DOT1L, SMAD7, RRS1, VARS1, KCNH4, DNPEP, NR5A1, WDR90, SMARCA4, PRPF19, DHX37, SRSF2, RSL1D1, AKAP8L, NKTR, MRPS7, RANGAP1, PPP1R15A, SRSF6, POLRMT, CARD9,
TXNIP, ID3, KRI1, MELTF, SNRNP70, PHRF1, ATF4, HELZ2, RTEL1, SMAD3, STMN3, NOLC1, TFAM, EEF1A2, CLASRP, DDIT4, PRKCSH, SCRIB, TCOF1, FBRSL1, KIF11, MAT2A, PLXNB1, MIB2, FAM193B,
PFKFB3, DDX21, PDPK1, NOP58, SLC29A1, ULK1, SBNO2, RAVER1, AHNAK, VIM, PLXNA1, FLNA, ZGPAT, IMPDH2, DDX46, ANKRD11, MYH10, DBN1, CDK6, CLUH, PFAS, TMEM132A, MT2A, PCNX3, LAMA5,
SLC1A5, CELSR3, TRIB1, CDKN1A, NUCLEOLIN, LAMC1, CIC, ARGLU1, BCL9L, SPHK2, GTPBP4, IGF2R, SPTAN1, RPAP1, PIGQ, PPP1R12C, CBX7, POLR1C, RBM14, TNPO2, GEMIN4, KAT2A, REXO1, CROCC, ATP13A1,
TELO2, STAT3, EP400, TRIM28, FBRS, EIF3G, RBM25, HEATR1, FEM1C, CENPF, ZBTB40, PHLDA1, E2F3, BRD4, MRPL41, MDN1, FURIN, MYO9B, PHLDB1, TCF7L1, BRD2, TNFRSF14, DHX34, CCND1, COL18A1,
PRRC2C, DDX51, MCM7, PKD1, PTBP1, BAG3, WDR74, CIRBP, COL4A2, IRF1, FADS1, RAB11FIP3, STIP1, JUNB, GART, AGPAT2, DIDO1, PLK1, SLC25A22, GNL3, CAPN15, ID1, ARID1A, CACNA1A, SETD1A,
SDF2L1, SLC2A1, NELFCD, CDC25A, SGK1, WDR18, TRIO, BOP1, BTAF1, EFNA2, INO80, NOTCH2, EIF3B, ZMIZ2, GNPDA1, SON, TUBB6, HNRNPU, POLE, CDC37, NCLN, RRP1B, INF2, KIF21B, SOX4,
ITPR3, RCL1, DIPK1B, FOXO1, VSIG2, CCNL2, TYK2, OSER1, CELSR1, TNK2, ZFP36, IRF4, PWP2, HMGCS1, NOP14, PRR14, STC2, CEMIP2, FAAP100, RRP15, ERRFI1, EZH2
